Organism: Homo sapiens
Source: ChEA3 tissue library, breast
Content: genes co-expressed with the factor in samples of this tissue

Co-expressed genes (300):
TEX11, TIPE1, UBE2Q2P1, RSU1P2, HMBOX1, RP11-32B5.5, UBE2Q2P16, CST9LP1, RP11-550A9.1, RP11-319C21.1, GRAMD4P5, RP4-635A23.4, AHCYP3, RBM22P13, RP11-136I14.3, GIMD1, GJA6P, RP11-241K18.2, RPL21P116, RP1-153P14.3, AC110299.5, SHCBP1L, AC092651.1, RP11-810O3.2, CDY1,
SNRPCP1, CAV2, IGHV1-14, CTD-2017C7.3, RPL12P34, ZNF33CP, GDAP1L1, UBQLN4P2, IL2RA, RP1-37E16.12, REC8, RP6-43L17.1, RP11-346E8.1, AC013470.6, MRPL49P1, LINC00933, PROX2, RP11-256K7.1, BTN3A1, RP11-214J9.1, GAPDHP75, AC098828.3, RP11-144G6.13, EEPD1, ZNF273,
RP11-192M23.1, RP11-713H12.1, CYP4F25P, GNL3, KRTAP24-1, COX7A2P2, RFTN1P1, TSACC, PLEKHM3, AL031664.1, ZKSCAN5, WASHC2FP, HMGB1P20, CTD-2290C23.1, SLC8B1, CTD-2542C24.2, OR4E1, GABRB2, AC007238.1, PDZD9, C1orf141, TFAMP2, RPL21P13, AC125232.1, ZNF652P1,
MRGPRX1, SHISAL2B, VPS28, RP11-90O23.1, RPL34P34, RPL7AP58, NDUFAF1, RP11-144L1.8, IMPG2, CLUHP11, ZNF649, AC004938.5, FAM227A, GRID1, MRPS31P5, TMPRSS7, USP47, RPL23AP19, DRC5, TBX6, RP11-328C8.2, AC006499.2, RP11-771F20.1, HSP90AA2P, ICAM3,
EEF1B2P1, UCP3, RP11-166B14.1, RPL31P28, PABPC1P5, DPRXP1, RP11-242C24.2, PLA2G7, RPL7AP4, ZNF680P1, SERPINE3, RPL7AP11, RP11-696L21.2, RPS2P44, RPL3P10, GAPDHP28, CTD-3018O17.6, AC019129.1, TSSK3, CSRNP1, RPL3P13, RP1L1, RP3-453I5.2, RP11-428L21.2, FCRL3,
GUSBP5, SEPTIN7P7, RPL7AP14, TENT5C, DNAJB7, FSCN1P1, KRT32, TMEM150B, RP11-959F10.5, RPL3P8, RPL29P25, RP11-115L11.1, RP11-475E11.2, IGLL3P, RPL9P3, POC1B, RPL3P3, AC007679.1, LYN, RP11-77K12.7, RPL7AP30, RPS2P24, PABPC1P3, ZCCHC2, ZNF678,
RP11-346D6.4, CYP3A43, ZNF781, SUMO2P20, TWF2, HSPD1P2, TFEB, DBF4B, RPL36AP51, WNT9B, TEFM, PABPC1P7, AMYP1, CTD-2158P22.1, FGFR1OP2P1, IDSP1, RPL3P12, RPL7AP71, TLR3, CTA-215D11.4, TBCK, AIPL1, PABPC1P4, RPL7AP26, BATF,
GS1-393G12.13, WBP2NL, SEPTIN7P6, ACTR3BP2, HSP90AA4P, ZNF782, DSG4, C12orf60, ZNF728, TCEANC, RP11-392P7.1, SRL, NDUFB4P11, MRLN, KIF19, GMEB1, ODAD4, RPS2P35, PABPC3, AC004129.9, RP11-45H22.1, CCDC160, NOL12, TMEM220, RPL9P18,
FUT2BP, KBTBD12, PLK3, EEF1A1P13, RPS6P25, PABPC1P2, RORA, RP11-16L9.1, CTC-281F24.3, NLRC3, TRPM1, RPL9P32, NXNL1, GLYCTK, LRRC10, TNIP3, RP11-288H12.3, CPO, RMND5A, STARD6, RP13-15M17.1, C4orf33, IL11RA, SMIM35, IGHVII-23-1,
HSPE1P10, SLC68A1, SLFN5, RP3-486D24.1, KLF2P2, MTPAP, BCL2L15, RP11-820K3.3, ZFAND2B, PNPLA6, CABP4, SYDE2, LRRC2, ZNF717, FBXL6, OTUD6A, AP000343.1, RPL17P33, SRSF12, CYTH1, NARS1, ZKSCAN7, TNFRSF1B, RP3-347M6.1, INTS11,
PEBP1P2, AL354828.2, CNTNAP5, GAPDHP32, OPRM1, RPL9P28, DUTP2, GAPDHP70, RPL9P30, FAM229A, GAPDHP20, RP11-347C12.1, LRRC49, AC004158.1, MED6, ZDHHC11B, KB-67B5.12, TSC22D2, RAET1K, DNAJC5B, GAPDHP67, RP1-182O16.2, UBE2Q2P2, RSPO1, TMEM170A,
NPM1P51, ZNF726, CLECL1, FAM153A, ZNF724, TSPYL2, CH17-60O17.11, IGHVII-44-2D, NLGN3, RP11-10F11.2, UNC13C, PRND, GCFC2, ILKAP, RP11-1348G14.1, TERB1, TSPAN19, RP6-22P16.1, EEF1B2P3, RP11-229M1.2, ZSCAN10, GPR21, FLT3LG, FADS6, GPX6

Transcription factor: ZNF540 (zinc finger protein 540)
